GO term: epoxide hydrolase activity
Species: Caenorhabditis elegans
Database: Gene Ontology annotations
Description: Catalysis of the reaction: an epoxide + H2O = an ethanediol.
Identifier: GO:0004301
Parent terms: is a ether hydrolase activity
Child terms with annotated genes: cis-stilbene-oxide hydrolase activity (2)
Aspect: molecular function
Evidence codes: IBA biological aspect of ancestor; IDA direct assay; IEA electronic annotation

Genes annotated directly (2):
- ceeh-1 (Epoxide hydrolase 1): enables, IDA PMID:18267101; IEA
- ceeh-2 (Epoxide hydrolase 2): enables, IDA PMID:18267101; IEA

Genes annotated directly: enables, IBA (4):
- ltah-1.2 (Peptidase M1 leukotriene A4 hydrolase/aminopeptidase C-terminal domain-containing protein)
- C45B11.6 (Epoxide hydrolase)
- ltah-1.1 (Aminopeptidase ltah-1.1)
- W01A11.1 (Epoxide hydrolase;Microsomal epoxide hydrolase)
